absent Hassall's corpuscle
Mus musculus, Mouse Genome Informatics, Mammalian Phenotype annotations of single-gene genotypes

absence of the small spherical bodies of epithelial cells found in the medulla of the thymus, that are arranged in a concentric pattern around clusters of degenerating lymphocytes, eosinophils and macrophages

Identifier: MP:0009540
Parent terms: is a abnormal Hassall's corpuscle morphology

Genes whose perturbation gives this phenotype (3):
- Aire (autoimmune regulator): Aire<tm2Mmat>/Aire<tm2Mmat> PMID:19015306
- Jak3 (Janus kinase 3): Jak3<tm1Tks>/Jak3<tm1Tks> PMID:8777722
- Rag2 (recombination activating gene 2): Rag2<tm1Avla>/Rag2<tm1Avla> PMID:17476358
